HSF2 (heat shock transcription factor 2)
Homo sapiens, DoRothEA, low-confidence levels D and E

Confidence scale: A (highest, curated) to E (lowest, predicted from motifs or co-expression)

Confidence E, negative mode of regulation (2):
MAP2K4, MAPK8

Confidence E, positive mode of regulation (823):
AADACL3, ABCA10, ABCA3, ABCC11, ABCD1, ABHD3, ABI2, ACACB, ACBD6, ACHE, ACIN1, ACOT7, ACSBG2, ACTR3C, ADAMTS13, ADGRL2, ADH4, AGK, AGT, AHCYL1, AHI1, ALG9, ALK, ALPK2, AMY2B,
ANAPC1, ANAPC4, ANGPTL7, ANKRD12, ANKRD13C, ANKRD45, ANO4, APBA3, APOBEC3B, APOBEC4, APTX, AQP1, ARHGAP12, ARHGEF10L, ARID2, ARMC8, ART3, ART4, ARTN, ASPH, ATAD2, ATE1, ATG4A, ATL2, ATP11B,
ATP2B3, ATP2C1, ATP5MJ, ATP5PO, ATP7B, ATP8B4, AXIN2, BAG2, BAIAP2, BANF2, BARD1, BATF, BAZ2A, BBS4, BCAP31, BCLAF1, BCO2, BEND7, BMPR1A, BOLL, BRAF, BRCA1, BRSK1, BRWD1, BUB3,
C11orf91, C15orf40, C16orf96, C17orf67, C1orf146, C1QC, C1QTNF3, C5orf58, C6orf58, C7, C9orf40, CACNA1A, CALN1, CAPN7, CARD11, CATSPERQ, CATSPERT, CBX3, CCDC117, CCDC154, CCDC186, CCDC30, CCDC50, CCDC73, CCL20,
CCNY, CCT4, CD164L2, CD83, CDC27, CDH4, CDK11A, CDK19, CDK2, CDKAL1, CDS2, CEACAM20, CECR2, CELF6, CENPU, CEP128, CEP295, CEP57, CES1, CES5A, CFAP91, CFC1, CFC1B, CFD, CFHR3,
CFHR4, CHAF1B, CHIC1, CHMP4B, CIB1, CIPC, CKAP5, CLASP2, CLCN2, CLCN7, CLDN12, CLEC3A, CLEC4C, CLIP4, CLU, CNOT2, CNTN1, CNTRL, COG2, COQ8B, CPE, CPEB1, CPM, CRABP1, CREB3L3,
CRIPTO, CRTC1, CRY1, CRYAB, CRYZ, CSNK2A1, CST1, CST2, CST4, CTBP1, CTDSPL2, CTSZ, CUL1, CUL4A, CYLD, CYP19A1, CYP2B6, CYP2R1, CYP4X1, CYP51A1, DACT1, DAGLB, DAZL, DCAF16, DCLK3,
DCP1B, DCUN1D4, DDHD1, DDHD2, DDX20, DDX4, DENND1A, DENND6A, DEPDC5, DGKE, DHCR24, DHX15, DHX57, DISC1, DMRTB1, DNAAF9, DNAH17, DNAJA1, DNAJA2, DNAJB1, DNAJB5, DNM1L, DOCK10, DOK2, DPEP2,
DPH1, DPYSL3, DSCAML1, DSG1, DTD1, DTX4, DUSP10, DVL3, DYNC1I2, EARS2, ECT2, EFCAB12, EFEMP1, EID2B, EIF1B, EIF2B5, EIF4A2, ELAC2, EML5, EMSY, ENPP2, ENPP6, EPCAM, EPCIP, EPM2AIP1,
ERAP1, ERCC3, ETNK1, EXOC5, F8, FAM107B, FAM193A, FAM204A, FAM76B, FBLN7, FBXO15, FBXO21, FBXO3, FBXO47, FBXO7, FCRL1, FEM1B, FGD4, FHIP2A, FNBP1, FNBP4, FNIP1, FOS, FOXJ1, FOXJ2,
FPGT, FPGT-TNNI3K, FRMD4B, FRMD8, FSBP, FXR2, FYTTD1, G3BP1, GAPVD1, GATAD2A, GCNA, GDA, GET1, GLI2, GLIS3, GLMN, GLP1R, GLRA3, GLT6D1, GML, GMPS, GNA12, GNAL, GNAS, GNPDA2,
GOLM1, GOLPH3L, GOLT1B, GPATCH2L, GPN1, GPR12, GPR35, GPRC5B, GRAMD1B, GRAMD2A, GRK1, GRM7, GTF2IRD2B, GUCY2F, GULP1, H2AZ2, HACD4, HCFC2, HIF1A, HIKESHI, HIVEP3, HLA-B, HLA-DPB1, HLA-G, HMGA1,
HMOX1, HNRNPA2B1, HNRNPDL, HSP90AA1, HSPA4, HSPA6, HSPA8, HSPB2, HSPD1, HSPE1, HSPE1-MOB4, HSPH1, HYPK, ICA1L, IER5, IL17RC, IL18BP, IL2RG, IL31, INPP5F, INPPL1, IQSEC3, IRAK4, IRF4, ISCU,
ITGAM, ITIH1, ITPRID1, JAK3, JMJD6, KANSL1L, KAT7, KDM1A, KDM2A, KDM4B, KDM5A, KDM5D, KIAA0232, KIAA1586, KIF20B, KIF26B, KIR2DL3, KLHL7, KNTC1, KPNA1, KPNA5, KRR1, KRT8, KRTAP20-2, KRTAP6-2,
LARP1B, LCN10, LCN6, LCP1, LDLRAD4, LENEP, LGI3, LHX8, LHX9, LIMCH1, LINGO3, LIX1L, LOXHD1, LRRC7, LRRC73, LRRD1, LRRFIP2, LRRN2, LSM11, LST1, LTBP4, LYVE1, MAGIX, MANEA, MAP3K2,
MAP3K4, MAP3K7, MAP4K3, MAP4K5, MAPK9, MAT2A, MAU2, MBIP, MBNL1, MCM5, MDS2, MECP2, MED4, MED6, MEF2A, MEFV, MEPE, MEST, METTL14, METTL23, METTL8, MGA, MIB1, MICU3, MIER2,
MIOS, MISO1, MKNK2, MMP11, MMP13, MNDA, MORC4, MORF4L1, MORF4L2, MPND, MPRIP, MRC1, MRPL35, MRPS6, MS4A1, MSI2, MSRA, MTA3, MTMR1, MTR, MTRFR, MYBPH, MYH9, MYO6, NAA11,
NAA16, NAA25, NAA35, NADK, NADK2, NAE1, NAP1L5, NASP, NAT1, NAV3, NBPF10, NBPF11, NBPF14, NBPF20, NBPF9, NCF4, NCOA5, NDFIP2, NDUFAF5, NDUFV2, NEB, NECAB1, NEIL2, NEK10, NEMP1,
NEMP2, NFATC3, NFU1, NFXL1, NGDN, NIPSNAP2, NLRP3, NMNAT2, NMT2, NNAT, NOP58, NPAS2, NPAT, NPHS1, NPLOC4, NPR3, NR1D2, NR2C1, NR2F2, NRAP, NT5C2, NUP133, NUP54, NUP58, NXN,
NXT2, OCIAD1, OR11L1, OR13D1, OR2A14, OR52N5, OR5V1, OR6B3, ORC5, OSBP2, OSBPL3, OVGP1, OXER1, P4HA2, PAM16, PAPOLA, PAPOLG, PAQR3, PARP12, PARP2, PAXBP1, PCDH15, PCIF1, PCK1, PCSK9,
PDE11A, PDE6C, PDS5B, PDXK, PDZD2, PECAM1, PEMT, PFKP, PGAM5, PHF14, PHF23, PHF8, PHTF2, PIAS2, PIP4P1, PIP4P2, PIP5K1A, PLAT, PLCB4, PLCD4, PLEKHA3, PLEKHA5, PLK2, PLS1, PLS3,
PNMA8A, POLA2, POT1, POU2F1, PPM1A, PPP1CC, PPP1R12A, PPP2R2A, PPP2R2C, PPP3CC, PPP4R3A, PPP6R3, PPTC7, PRAMEF4, PRB1, PRB2, PRB3, PRB4, PRH1, PRKAA1, PRKCE, PRKD3, PRKRA, PRLR, PRMT9,
PROKR2, PRPF39, PRR4, PRRG3, PRSS55, PSIP1, PSMC6, PSMD6, PTBP2, PTPA, PTPN3, PWP1, RAB11FIP2, RAB12, RABEP1, RAD1, RADX, RAI14, RALGDS, RALGPS2, RAPGEF6, RAPSN, RARS1, RASGEF1C, RBBP9,
RBFOX2, RBFOX3, RBM23, RBM24, RBM33, RBM38, RBM47, RBPJ, RC3H1, RCAN2, RCN2, RCOR3, RECK, RECQL5, REPIN1, RFX7, RGPD5, RGS6, RHBDD3, RIC3, RICTOR, RIF1, RIMBP2, RINT1, RIOK3,
RMP64, RNASEH2B, RNF115, RNF216, RNF40, ROBO2, RORA, RPL34, RPS6KA5, RRAGB, RSBN1L, RTN1, RUVBL1, S100A10, SAMD3, SAP18, SAXO6, SBF2, SCAF8, SCARB1, SCGB1C1, SCGB1C2, SCML1, SCYL2, SDK2,
SEC14L1, SEC24B, SEC61A2, SENP1, SENP5, SENP6, SERINC4, SERPINB6, SERPINH1, SERTAD4, SESN3, SGMS1, SH2D4B, SH3GL1, SHANK2, SHMT2, SIAH1, SIGLECL1, SIN3A, SLAIN2, SLC12A1, SLC12A7, SLC17A2, SLC22A12, SLC25A12,
SLC25A25, SLC25A36, SLC36A4, SLC38A10, SLC4A7, SLC5A3, SLC6A7, SLCO1C1, SMAD4, SMARCA1, SNED1, SNRPA1, SNX27, SOS1, SP3, SPACA3, SPATS2L, SPDEF, SRARP, SRL, SRP54, SRPRA, SSX1, STAG2, STAMBP,
STAP2, STARD9, STAT1, STEEP1, STIP1, STK33, STXBP3, SUDS3, SULT1A3, SULT4A1, SUPV3L1, SUZ12, SYNC, TADA1, TAF7L, TAOK3, TAPT1, TARS3, TBC1D4, TBCEL, TBK1, TBX18, TCERG1, TCF12, TEKTIP1,
TENT2, TEX13A, TEX13B, TEX2, TF, TGFBR3, TGM7, THAP12, THSD4, TIMM21, TLCD2, TM2D3, TMC2, TMEM170B, TMEM95, TMPRSS11A, TMX4, TNC, TNFRSF1B, TNFSF11, TNKS, TNRC6C, TOP2B, TP53RK, TP63,
TRA2B, TRAF3IP2, TRAF5, TRAPPC11, TRAPPC3L, TRDMT1, TREX1, TRIM13, TRIM33, TRIM61, TRIML2, TRIT1, TRMT11, TRPC1, TRPM3, TSBP1, TSHZ2, TTC21B, TTC32, TTC39A, TUBG2, TUBGCP3, TWIST2, TXN, UBA5,
UBAP2L, UBASH3A, UBE2E1, UBE2F, UBE2Q2, UBFD1, UBR3, UFD1, UGT2A2, UHRF2, ULBP2, UPK1A, UPRT, USP14, USP30, USP47, USP48, USPL1, UVRAG, UVSSA, VAMP4, VEZF1, VEZT, VPS28, VPS37A,
VPS45, VSTM2A, VWA5B2, VWC2L, WDFY4, WDR36, WDR64, XPNPEP3, XPO4, XRN1, YAF2, YARS1, ZBED5, ZBED6, ZBTB22, ZBTB5, ZC3H11D, ZDHHC11, ZDHHC17, ZDHHC18, ZFHX2, ZGRF1, ZHX1, ZMYM2, ZMYM4,
ZMYND8, ZNF215, ZNF25, ZNF280D, ZNF322, ZNF326, ZNF391, ZNF436, ZNF451, ZNF462, ZNF516, ZNF529, ZNF638, ZNF639, ZNF764, ZNF766, ZNF791, ZNF83, ZNF839, ZNG1E, ZSCAN32, ZUP1, ZYG11B
